Organism: Mus musculus
Source: Mouse Genome Informatics, Mammalian Phenotype annotations of single-gene genotypes

Genes whose perturbation gives this phenotype (1):
- Nin (ninein): Nin<tm1d(EUCOMM)Hmgu>/Nin<tm1d(EUCOMM)Hmgu> PMID:30923192

Phenotype: thin epidermis stratum basale
reduced thickness of the deepest layer of the epidermis, which is composed of dividing stem cells and anchoring cells
Identifier: MP:0009714
Synonyms: thin basal cell layer; thin basal layer; thin columnar layer; thin germinative layer; thin palisade layer; thin stratum basale epidermis
Parent terms: is a abnormal epidermis stratum basale morphology
